Organism: Homo sapiens
Source: Rat Genome Database disease ontology annotations
Evidence codes: EXP inferred from experiment; IAGP association of genotype and phenotype; IEP expression pattern; IMP mutant phenotype; ISO sequence orthology; ISS sequence or structural similarity

Genes annotated directly (17):
- ASXL1 (ASXL transcriptional regulator 1): IAGP PMID:21712540 | disease progression, IAGP PMID:23619563
- CALR (calreticulin): EXP from CTD; IAGP from ClinVar; IAGP from OMIM; 6 more
- ERCC1 (ERCC excision repair 1, endonuclease non-catalytic subunit): IEP PMID:23571153
- EZH2 (enhancer of zeste 2 polycomb repressive complex 2 subunit): EXP from CTD PMID:20601953 | severity, IAGP PMID:21921040
- FLT3 (fms related receptor tyrosine kinase 3): IEP PMID:21487043
- FLT3LG (fms related receptor tyrosine kinase 3 ligand): IEP PMID:21487043
- GATA1 (GATA binding protein 1): IEP PMID:16127162; ISS from MouseDO
- HFE (homeostatic iron regulator): susceptibility, IAGP PMID:19258483
- JAK2 (Janus kinase 2): EXP from CTD PMID:15781101; IAGP from OMIM; IAGP PMID:15781101; 1 more | treatment, IMP PMID:22796437
- KMT2A (lysine methyltransferase 2A): exacerbates, IAGP PMID:35731275
- MPL (MPL proto-oncogene, thrombopoietin receptor): EXP from CTD; IAGP from OMIM; IAGP from ClinVar PMID:14764528; 2 more
- MYB (MYB proto-oncogene, transcription factor): ISS from MouseDO
- NCOR2 (nuclear receptor corepressor 2): ISS from MouseDO
- SH2B3 (SH2B adaptor protein 3): EXP from CTD; IAGP from ClinVar; IAGP from OMIM; 1 more
- SRC (SRC proto-oncogene, non-receptor tyrosine kinase): IAGP from ClinVar PMID:25741868
- TGFB1 (transforming growth factor beta 1): IEP PMID:23462118; ISO PMID:23462118 | treatment, ISO PMID:23462118
- TP53 (tumor protein p53): disease progression, IEP PMID:26123119

Shown not to apply (2):
- ERCC2 (ERCC excision repair 2, TFIIH core complex helicase subunit): no association, IAGP PMID:23716550
- HFE : no association, IAGP PMID:19258483

Further genes annotated to more specific terms (3):
MPIG6B RBSN VPS45

Disease: myelofibrosis
A myeloid neoplasm that is located in the bone marrow which results in bone marrow being replaced by fibrous (scar) tissue.
Identifier: DOID:4971
Synonyms: Agnogenic Myeloid Metaplasia; agnogenic myeloid metaplasias; aleukemic myelosis; bone marrow fibroses; Bone Marrow Fibrosis; Chronic Idiopathic Myelofibrosis
Parent terms: is a myeloid neoplasm
Child terms with annotated genes: Familial Myelofibrosis (6)
